malonyl-CoA synthetase activity
Mus musculus, Gene Ontology annotations

Catalysis of the reaction: malonate + ATP + coenzyme A = malonyl-CoA + AMP + diphosphate.

Identifier: GO:0090409
Parent terms: is a CoA-ligase activity
Aspect: molecular function
Evidence codes: IEA electronic annotation; ISO sequence orthology; ISS sequence or structural similarity

Genes annotated directly (1):
- Acsf3 (acyl-CoA synthetase family member 3): enables, IEA; ISS; ISO
